dipeptidyl-peptidase activity
Pseudomonas aeruginosa PAO1, Gene Ontology annotations

Catalysis of the hydrolysis of N-terminal dipeptides from a polypeptide chain.

Identifier: GO:0008239
Parent terms: is a exopeptidase activity
Aspect: molecular function
Evidence codes: IEA electronic annotation

Genes annotated directly (1):
- PA2168 (hypothetical protein): enables, IEA
